GO term: phosphatidylinositol phosphate 5-phosphatase activity
Species: Drosophila melanogaster
Database: Gene Ontology annotations
Description: Catalysis of the removal of the 5-phosphate group of a phosphatidylinositol phosphate.
Identifier: GO:0034595
Synonyms: phosphoinositide 5-phosphatase activity; polyphosphoinositol lipid 5-phosphatase activity
Parent terms: is a phosphatidylinositol phosphate phosphatase activity
Child terms with annotated genes: phosphatidylinositol-4,5-bisphosphate 5-phosphatase activity (5); phosphatidylinositol-3,4,5-trisphosphate 5-phosphatase activity (2); phosphatidylinositol-3,5-bisphosphate 5-phosphatase activity (1); phosphatidylinositol-5-phosphate phosphatase activity (1)
Aspect: molecular function
Evidence codes: ISS sequence or structural similarity

Genes annotated directly (1):
- Synj (Synaptojanin): enables, ISS

Further genes annotated to more specific terms (6):
CG6805, CG9784, FIG4, INPP5E, Ocrl, PTPMT1
